# Joubert syndrome 15

Organism: Homo sapiens
Source: Rat Genome Database disease ontology annotations
Evidence codes: IAGP association of genotype and phenotype

A Joubert syndrome characterized by ataxia, hypotonia, delayed psychomotor development, and variable mental retardation that has material basis in homozygous mutation in the CEP41 gene on chromosome 7q32.

Genes annotated directly (1):
- CEP41 (centrosomal protein 41): IAGP from ClinVar; IAGP from OMIM; IAGP from ClinVar PMID:16199547; 4 more

Identifier: DOID:0110984
Synonyms: JBTS15
Parent terms: is a Joubert syndrome; is a digenic disease; is a intellectual disability
